# FARAGE

Organism: Homo sapiens
Source: Harmonizome dataset COSMIC Cell Line Gene Mutation Profiles
Set type: cell line
Association: gene-cell line associations by mutation of gene in cell line
Measurement: gene mutation by data aggregation

disease: non-Hodgkins lymphoma (Cell Line Ontology, CLO_0002997)

Genes (1639):
GNMT, CRB1, NCOA6, C8G, GLB1L2, UNC5A, ATR, ZNF208, SCTR, DOK7, DLG4, ZNF543, COL4A1, PRAM1, IFT122, ENTREP1, CD14, PTCHD3, NDUFB9, SLC22A23, RPAP1, SNTB1, IWS1, ZFHX2, MGAT4C,
VPS41, MPO, WNT2, CLASRP, OSBPL2, CLCN6, DIS3L, BRMS1L, TMEM132E, GBX2, TEX15, LTBP1, POU6F2, PPFIA1, PRDX3, ROCK1, SULT1A2, MINK1, FAM193B, CARF, FAM193A, KRT9, VKORC1, ALG5, NR2C1,
LIMCH1, TECPR1, KCNA7, SLX4, PDHX, PKD1L3, AHCYL1, JARID2, NAV3, ADORA2B, KIAA0232, KIF21B, CAPRIN2, PPT2, ZFYVE9, SCN2A, ST14, GFI1B, SYT8, NRXN1, LARP1, PHC1, LAMB2, ZNF512B, MAP1B,
THBS3, JMJD1C, DDI2, BCOR, PEAR1, COL27A1, PCNX2, LNPK, IER3, NEFM, OTOA, SLCO1C1, SNCAIP, RNF25, LMCD1, ANKRD30A, IGSF9, PAX3, UBE4A, MANEA, GMIP, ATP6V0A1, CDK12, DIRC1, NGEF,
HLA-A, EXOC3, OCA2, CARS1, TRAF2, MTHFD1L, EDC4, PHC1P1, NUP188, GRK3, TMPRSS15, MEFV, HTR1B, SEMA3A, FUT6, CFAP251, ITSN1, MYT1L, WDFY3, FUT9, NXF3, WDR6, TNFAIP6, CASZ1, SV2B,
GJA8, DHX9, REPIN1, PLPP6, PPP1CA, SSTR1, BRD2, CTSD, CFAP45, MYO3B, GUCY2F, CLCN4, LILRA2, DAAM2, GOLGA5, SSH1, ITGB1, BTG3, RECQL, ZNF257, SLC37A1, GRK5, MYH13, KIAA0408, TMLHE,
CPN1, TMC5, CFHR4, ACKR5, TRIM23, LRRTM1, ACACA, YTHDF1, ERCC4, GPR88, METTL18, ZNF285, COG4, ZDHHC9, CCT7, PDLIM2, TTF2, NSUN5P2, PNLIPRP1, ZNF318, ESRRB, HS6ST2, SOAT2, SLC38A8, FCRL1,
ANKDD1A, ZFYVE28, FRA10AC1, MUC12, SLC25A19, GIMAP6, KCNC3, SPINK1, CCNB3, MPDZ, MAGEA1, TMEM63B, IGF2, LUZP1, SKIC2, VPS8, PCDH10, CDC7, KCNH6, LIPC, MYH9, RSPH9, AVIL, ACTR6, PTPRA,
PTPRO, CUEDC1, ABCA6, CRHR2, MNX1, ZNF516, MTHFSD, RBM6, UGT2B11, TFR2, BICDL1, MAP2K2, ST18, KLHL7, CXCL5, OR14K1, MAGED1, LYN, GSTP1, GPR137, ZNF860, CDHR2, ZNF462, MUC7, MTR,
SRRT, RPIA, SERPINE2, ALDH3A1, ZNF10, CRISPLD1, TCHH, PCDHB4, DLGAP2, SLC19A2, TRIP11, TRIOBP, CREBBP, GLE1, MTRR, IL1R2, DNAH2, EVC, VRTN, LOXHD1, COL12A1, ZNG1F, SLC30A1, GOLGA4, FZD8,
SON, PDE6B, AHNAK2, ATP1A4, MYH6, CBFA2T2, GMEB2, KCTD10, ZNF560, NUDT10, LRP6, SEPTIN9, IFNLR1, ITGAE, CCBE1, FHOD3, DOK3, PLCXD3, DENND1B, SLC25A39, UGT2B15, SLC12A5, RASGRP1, TNC, ADGRB3,
SUSD2, SPPL2A, CD101, NPY5R, OR2L3, AP1B1, PRKAB1, PLXNA2, NCOR2, NRXN2, NAPG, ECEL1, KLHL12, AGBL1, ZNF587, DYRK1B, DDX12P, KLHL25, NRN1, ADAMTS12, PLEKHA1, BMP2K, LRFN2, ZNF724, NOL6,
DYNC1H1, ADGRA3, GFM2, UBE2SP2, SULF2, RNF128, CCL11, PCDHB10, ECD, STARD8, SMAP1, SLC16A7, SLC35E2A, AHNAK, PIBF1, BOD1L1, LUC7L, DIDO1, AARS1, NLRP7, WNK2, NFRKB, IQSEC3, C2CD3, PLCH2,
ADGRA2, SRSF4, CHST10, SH2D3A, RACK1, GTF3C4, ECM2, PCLO, SMURF1, PKD2L2, TTC39C, BRAF, ZNF273, GLT8D2, ATP1A2, DNAH8, SHROOM2, PRR13, STAT5B, NTM, IQCE, KLHDC2, CPA2, PIK3CG, ZNF808,
PHF3, VPS13D, LOX, OGFR, PTBP1, WNT9B, PARP12, MMP16, YLPM1, CDH15, DNAH7, ZYX, EXT2, COL5A1, PDE4DIP, EFNA4, TAF1, TRIM49B, RELCH, KHDC4, MAP1LC3A, LRRC47, SESTD1, SACK1F, WBP1L,
MBTPS1, CXCL2, PATJ, LYZL6, GYS1, DNAJC30, AVL9, HERC1, PLD1, POF1B, PPP3CA, HTR2A, PDK4, DHCR7, UBQLN3, SMAD6, MUC3A, VDAC3, OR5H15, CCDC63, NBEA, KATNIP, PRPF40A, POLE2, SUSD5,
HDGF, DDX60, AXIN1, TRIP10, STARD13, ZNF502, EPS8, IRF2BPL, HUWE1, GFOD2, XYLB, IRF1, ADGRB1, RGS7, UHRF2, DHX29, TRPA1, INSRR, OR7E24, SH3GL2, COL6A2, PHLPP1, FLRT3, DMD, CCDC88B,
MEIS2, ZNF479, LANCL2, UBE4B, PIGG, RUSC1, NLE1, RHBDF1, ACOT6, MRPL54, MARCHF8, E2F5, ADGRA1, TAP2, GPR156, FAM120B, UTP4, SLC9A3, GPR4, SH3BP5L, DIP2A, OS9, DDX59, EGFL6, SPMAP2,
P3H1, CENPE, SLC67A2, MCF2L2, COL4A3, SMYD5, LGSN, AXIN2, ZBTB10, SETD2, EPHB2, TRIML2, ANO7, PALS1, APOBEC3F, ALCAM, NOTCH2NLA, IMPA1, SNX31, COBLL1, TMED3, MAPK14, NHS, SNCB, LINGO4,
ATF7IP2, DNAH5, SLC31A2, PCDH9, NRP1, PLA2G4F, FHIP1B, UGT1A4, ABCB10, GLI2, RPUSD3, CDH4, TANGO6, MYRIP, KTN1, CACNB4, RNPEP, CDKAL1, GPR83, LYNX1, USP13, ESR1, ACAP2, TBX22, PELI3,
AFTPH, INO80, CARS2, PANK3, ZNF319, ARHGAP31, CEBPE, TBCK, ZNF862, BBOX1, GPLD1, TMEM39A, RBMS3, DARS1, DGKQ, LRRC23, COL13A1, ZNF783, FILIP1, ATRIP, ATP8A2, JADE1, AJAP1, XIRP1, DNAJB9,
RPH3AL, ALDOA, PANK4, RPS3A, DDX3X, SPARCL1, GLOD4, ANKEF1, PON3, SNRNP200, ADAMTS20, PEX10, AOC3, HDAC1, PLCB1, AMER2, SCNN1G, SOX14, ARHGAP21, YRDC, CNGA4, ELAPOR2, SHROOM4, ATOSA, ASB18,
PKP4, CDC42, AKAP13, TRMT13, SMARCE1, SPATA2, SACK1B, DDX4, TDRD6, MICAL2, ZNF335, STAM, THUMPD3, KANSL3, DOCK2, PLXNA1, HNRNPR, H2BC12, SLC27A2, CAMSAP2, PLEKHH2, OR10G8, PCDHGA1, GLI3, B4GALT3,
SLC39A3, DCK, EP300, NOXRED1, CLTRN, PPARGC1B, ABCC10, ROBO1, PI4KA, HK3, ESYT3, DMGDH, DNAH14, NUDT1, SASH1, ARAP1, MMP2, CPSF1, CYTH1, POT1, MAN2B2, ANXA5, KAZN, CIITA, FAM13A,
PRKCB, PAMR1, FBXO21, BZW1, HABP4, HTT, CPNE9, MUC19, TMEM168, GPX2, ACTN1, FRAS1, CD36, ZNF626, AKAP8, ZNF132, HTR1A, CDC42BPA, ULK1, PDZD2, ARMC3, GATA6, ZNF594, ZNF510, PRH1,
CEP162, NECTIN4, ADAMTS10, AGAP6, TSPYL1, OTOGL, ODAD2, ST8SIA1, ZNF112, TM9SF4, TAF4B, PARD3B, KIF5A, PCDHGC3, LILRA4, MPHOSPH9, ITFG1, DACH2, HPDL, ANKRD22, ATP10A, SENP3, COL7A1, BAHCC1, ZNF407,
LRRIQ1, ZC3H3, ZNF777, PLAUR, RTN4, ZC3H14, PSMA8, PELP1, CDH23, MNS1, TRPM3, CDH26, SLC7A14, IFNA6, KSR2, MYEF2, CD34, PTCH1, CREB3L1, SPECC1, PRRT4, PCDHG@, POFUT2, ZNF229, FOXP4,
STXBP3, METTL16, H2AZ2, NIPBL, CNTLN, LOXL4, HEATR5A, ADRA2A, TENT4A, TRRAP, CHAT, ISM2, NKX6-2, TMPO, PXDNL, ZMAT1, TFAP2C, HLA-F, MRPL53, KIR3DL1, PKP1, ABCB4, SUPT3H, USP36, ATRN,
RTTN, SEC23A, FMO2, ZNF41, TPRG1L, SALL4, OR6N2, EVPL, MDC1, MSLN, TMEM161A, ABCA10, ENOSF1, CYFIP1, RDH12, SNAP47, OGFOD1, RFX3, ZCCHC2, IGFN1, OBSCN, PRRC2C, ABCA1, THSD1, WDR35,
ZNF217, CPSF2, ADGRG1, GDI1, DNAH1, NAP1L2, TWF1, ADAMTSL4, PCDHB18P, ACIN1, AHCYL2, UNC5D, PIGT, CLC, DAG1, GPR157, NYNRIN, ZNF141, KLHL17, NR1I3, LRRC37B, PLXNB2, TLK2, STC2, CRAMP1,
KY, OSR1, OR10R2, MAOB, FOXE1, PIK3CD, MAGEC1, ZMYM6, HEG1, ZNF365, PPP1R26, OSBPL5, MYO7A, MROH7, AHI1, KLHDC1, HNRNPM, SORL1, MARF1, SLC19A1, NAF1, CAMTA1, IRS1, NAALAD2, TMTC1,
RCSD1, CNOT3, CACFD1, INTS10, ADAM12, SLC6A5, VWA8, PCNT, NEXMIF, CIRSR, KDM4B, DOCK7, SYT14, COL16A1, CYFIP2, LRP4, ACTL7A, KIF13A, TP53, HSPG2, LRRC10, SYNDIG1, ASB15, SIK3, LRP1,
URAD, VIL1, EPN1, BDKRB2, ESRRA, RMND1, DAPK2, PPFIA3, MMP9, MUC16, P2RY4, TRDMT1, ZBTB9, PPP2R5D, POLE, SCN3A, HERC2, NEK11, ADCK2, H4C4, CUL9, MEST, SLC41A1, IL2RB, KIAA1217,
BRAT1, CACNA1I, HELZ, DENND5B, SFTPA2, USP42, LPXN, NLN, TENM2, ZNF324, PCSK9, PHLPP2, FEN1, SH3TC2, CSN1S1, EXTL3, PARP4, WDR70, OR51G2, PAN2, OR52L1, FAT4, GRIP1, NFATC2, SEZ6L2,
CFTR, SNRPB2, SATL1, MINDY1, FMN1, FBLN1, BMF, DCC, MFN2, TBX5, CRYBB3, GRIN2A, ANKRD36C, KCNJ2, SMG8, IFT70A, CATSPERG, PAK6, SFXN1, PGD, NKX3-1, MYO19, TLN2, TAOK2, CHRM5,
PIKFYVE, DGCR2, FAT3, GBGT1, CLEC2D, CSMD2, PCDHAC2, PRKCH, CEP104, OR6C76, SLCO1B3, OSCAR, GLCE, BLTP1, LEPR, LYSMD4, SLC12A6, PNCK, CNGA3, EML5, MALT1, ADAP1, RSPH4A, CERK, USP51,
CACNA2D3, QKI, DOT1L, BEND5, RFXANK, IQGAP2, SIGLEC6, ATAD2B, PCDH11X, PNPLA7, GSDMC, CCT8, HNRNPH2, RNASE1, OR4M2, TBC1D8B, MTERF4, RTP3, NBPF20, COL11A1, RANBP17, PHKA1, POLR1D, GOLM1, BLOC1S5,
DOP1A, GSAP, ARHGAP45, APOA5, GABBR1, NOMO1, SLC10A7, STIM1, SIRAL2, ADAM29, ETV3, STEAP3, RBP3, KCNK17, UBR5, RAB26, FER1L6, CCL21, PAH, ETV2, IRGQ, RAPGEF4, CDH5, WASHC2C, ARL3,
MYH8, IRX5, PDILT, TOX2, FAM151A, PJA2, MANSC4, CFAP74, H2BW1, GRIA2, ZDHHC17, LAPTM4B, KIR3DL3, CCDC106, PCDHGA7, ECPAS, ZNF577, TMEM63C, TBC1D10C, HEATR5B, FLT3, NCKIPSD, PARN, JUP, SLIT3,
LATS2, BMS1, MKRN3, AFM, MYH3, HINT2, BEND2, FSCB, AKAP3, RAB7A, TMEM63A, KIF1C, ZHX2, UBAP2L, AMOTL1, CUL2, RELL1, FIGN, NCOA1, CHTF18, MYH4, TSPAN11, CDKN2A, APOA4, TCP11,
GP5, STAG2, BLOC1S1, FDXACB1, PABPC4, FGF12, GRIA3, RANBP2, H2AC16, ITPR1, CC2D2A, SRRM3, ZNF506, KIF2C, NUB1, GAS2L2, NEBL, ARHGAP29, NDNF, SLIT2, PHF20L1, KDM4A, PRUNE2, PDLIM5, DNAAF1,
TRANK1, SLC12A8, SH2D1A, CUX1, PLEKHB2, ZNF169, ZNF292, ITGA9, SELL, CAST, NRG2, FARS2, CLEC12B, RING1, PPIP5K2, CDC25C, DZIP1, MAST4, HIVEP1, OBSL1, PGLYRP4, TNRC6A, JPH2, HLA-C, TMEM131,
DMTF1, NFATC1, RGL4, VDR, ADCY7, TAF1L, MPHOSPH8, CIC, MTMR7, BCL6, ATP9B, KIRREL3, RIPK2, ST3GAL3, OTUD6A, PCDHGA11, MEGF11, EPG5, COPS3, ADAM11, PPP2R3A, NUMA1, ARHGEF7, DENND4A, HJURP,
OR7A5, PLXND1, KRTAP10-1, DAGLA, PTGFRN, DST, IL13RA1, SLC4A11, LHX6, MTO1, GOLGA2, SORCS1, NXPE4, FRMPD3, COL24A1, ACACB, OR2T1, TTYH2, HARS1, ODF2, FLII, ANKRD11, PTPRU, RNF213, CCDC144CP,
WDR87, ZNF804A, IVNS1ABP, GPR45, TAS2R10, FAM187A, REG3A, LTA4H, HDAC7, ZFHX3, STT3A, RASSF9, MAN2B1, NEU3, SYNE3, ADGRL1, CDKN1A, RBM42, STYXL1, CWC22, TRMT2B, EDNRB, MEP1A, NKX2-5, ZNF296,
SVIL, PELI1, NEDD9, ZFP69, TNPO1, MMS19, COL5A3, ZNF366, LRP2, AEBP1, FLNC, MTM1, KIF23, AATF, UBTF, RIMS3, TRIM26, CHERP, MYH7, PCDH7, FAM120A, FLNA, FPR2, FCGR2B, KLHL35,
FLYWCH1, EPHB6, OR4D1, OR2G6, IKZF2, SS18, ITGA2, ARGLU1, ACOT12, AMY2B, USH2A, SLC38A10, LIN7C, SLC47A1, CFAP263, TTLL11, CTTNBP2, CTSA, KMT2A, DLGAP1, MSGN1, RPAIN, RCN3, FPGT, CHI3L2,
MUC4, GPR17, NAP1L3, MYOCD, MESP2, GPATCH8, SERPINB7, PON1, NLRC5, MRPL17, SETD4, SLITRK5, STAT6, TSSK3, CFAP65, PCM1, KHDRBS3, PHF2, ATP2B3, FLRT2, RHOT1, MUC3B, CD163, MSI1, AMOT,
RHPN2, TMEM123, KIAA1328, DBI, SHROOM3, PPP6R1, ZNF354A, ESPNL, GRAMD2A, RAG1, ZBTB45, DUSP18, HTATSF1, COL18A1, BNC1, ANKRD53, MOAP1, CSPG4, IDI2, BCO1, ZNF107, MARCHF7, RWDD2B, KCNT2, QPCTL,
KRTAP1-5, ACAN, MED25, PLD2, MAPK6, FCGBP, PRDM1, HECW2, STAB2, LGMN, AQP7, LYG2, EOMES, SENP5, KIF26A, FAH, EPB41L4B, PRELP, RBPJ, FNIP1, KCNF1, DCAF1, GPR101, PPP2R5B, RPL15,
APLF, KRT31, KRT16, CTSG, NEB, CDH6, PRMT7, ZDHHC2, KDM5B, KCNK13, TAF1C, MCF2L, POLR2A, LPIN2, GGT1, CHRNE, IFIH1, MYOM1, PITPNM1, ATF6, RGL3, EXOSC5, TRIM29, NEMP1, RNF32,
CUX2, KLHL41, ADCY6, ZSCAN20, ADGRF3, KIF1A, ZSCAN32, PTMA, KRIT1, GBP2, FBH1, UPRT, TMEM67, SEMA4C, SART1, RPS6KA3, TMEM200C, PTPRN2, NDRG4, DOLK, DNAJA3, ICOSLG, NUP62, RBBP6, IFT81,
PCSK7, CHRNG, LIMK2, FASTKD3, DLK1, PHKB, VIPR2, SCARB2, HTRA3, OSBPL1A, PHETA1, SCGB1A1, XPO5, RIPOR2, MYH10, SCN5A, DEPTOR, CALCOCO2, AKAP9, GLTPD2, IFT70B, DKK2, DCAF6, DSTYK, URB1,
BCORL1, CKAP4, FOLR2, VDAC1, POGK, LRRC61, TGFBR2, FOSB, CASP5, PRPF19, PDP1, PABPN1, IPO9, GEMIN4, CDCA3, FERMT3, ATP2A3, AHCY, SLC25A13, LONP2, ZNF561, GAA, WBP1, URB2, LMX1A,
CALML3, ERICH6B, LILRB1, KCTD14, WDHD1, CD180, PLXNB1, GPR176, HECTD1, ERBB2, PPFIBP2, TNR, TTN, SLC5A1, ZNF425, APC, HSD17B11, ARPC1B, CRTC2, SGCD, CASP8, ADAMTS17, ZNF492, TTLL7, OTOG,
ARR3, PHF21A, DIP2C, HLA-G, CEMIP, ARHGAP35, HS3ST6, ANOS1, UTP23, PRKN, NLGN2, ABL2, NFE2L1, YDJC, INTS11, EYS, CCNF, HPSE2, POGZ, GALNT9, POLR2G, FAM50B, UBR4, ABHD16A, P3H2,
CSMD3, ADAM10, BTN3A2, ERLEC1, VIRMA, VWCE, PTPRS, DPP6, EIF2B3, SLC14A1, SLC1A7, CLIC2, OR10V1, PRKDC, MYO9B, EPB41L2, ERP44, NSMCE1, GDAP2, LARP4, HMGCS2, KDM6A, MEF2D, SREBF2, PKHD1,
SPZ1, ZNF185, ZNF442, GPAT3, PCDHB12, PKDREJ, ATP8B3, TRIML1, CADPS2, OR12D2, MAPKAPK5, SCAF11, PRSS22, SLC17A6, ACOT9, TSNARE1, RGS12, OR10Q1, CEP95, SRPX2, DTX4, CCDC110, PLTP, TAF5L, FLG2,
ATP2B4, MLLT1, BCAN, PCSK5, GABRB3, FREM2, KLHL2, SYMPK, MIER1, ZNF157, ADGRE2, FAT1, SHCBP1, RRP8, DAPK3, ADGRG4, SLC26A7, CT45A5, PCDH19, SP3, RP1, B4GALT2, ARMC9, ACTN2, FFAR1,
DNAH17, NAV1, CDO1, NDC1, SLC25A12, RAB40A, YBX1, SNRNP40, ABCC3, EPB41L1, SFSWAP, PLEKHA8P1, SLC6A6, LEFTY2, ALMS1, CRP, POLI, B4GALNT3, LAMA1, ATXN3, FST, PLEKHG1, TERT, ZNF585A, PKD1,
PPP1R16A, GRAP2, KIF17, PPRC1, KLHL28, EMILIN3, ASB4, HIPK1, RPAP3, EXD2, MACF1, KAT6B, ERVW-1, CCDC158, DRC1, RBMXL3, NONO, NBEAL1, OR51L1, GREM2, USF3, FAT2, CPSF3, SEMA3G, MOB4,
EML6, MIER2, MRTFB, SPATA21, ALK, MBL2, RAB5B, NUP210L, GGT6, ANKRD29, SLC4A3, MAP2K5, BMP2, CCR1, TUBGCP6, PTPRT, SLC25A2, DPY19L1, ZBTB4, SLC25A11, ARHGEF40, DCAF12L1, CLIP1, HDX, PITRM1,
NUDT7, HACD4, SLC5A6, TANC1, COLEC12, USP48, BANK1, CD276, ZNF264, ERLIN1, PCDHGA2, FOLH1, FMOD, PRAMEF1, C3, SMARCA1, PLD6, ACP3, CGAS, MED13L, XKR4, GABRA6, NLGN1, AKAP8L, CYP7B1,
TAF1B, MACROH2A2, MAP3K21, GTF3C5, H3-3A, TRPV2, BSN, NCKAP5, CADM2, GZMH, TBC1D8, RAVER1, CERCAM, RNF166, ARHGEF10, ACSL5, CENPF, LRRIQ4, NPL, ZDHHC15, NPIPB15, FSCN1, PTPN13, PASK, TERF2,
ARMCX3, ZNF66, DNAJC13, BTBD10, ANKRD36, OR2T11, PCDH8, BICD1, ARHGAP36, FGF13, TACC2, ZNF33B, PPP2R2D, PKHD1L1, TMC1, DUSP28, SCN4A, CCDC88A, NFIA, VAC14, PARP9, ATF7IP, SPPL2C, MUM1, CHSY1,
UHRF1, CHD5, MTARC1, TMCO4, H4C9, GTF3A, FEM1C, GDF3, CRISP3, NHSL1, SLC7A9, NAALADL2, ADNP, F13A1
